microRNA set: protein K6-linked deubiquitination
Species: Homo sapiens
Database: miEAA, miRPathDB GO Biological process mature

microRNAs (5):
- hsa-miR-130a-3p
- hsa-miR-130b-3p
- hsa-miR-454-3p
- hsa-miR-4295
- hsa-miR-301b-3p
